Organism: Homo sapiens
Source: miEAA, MNDR precursor

microRNAs (132):
hsa-mir-550a-2, hsa-mir-196a-1, hsa-mir-194-2, hsa-mir-548a-2, hsa-mir-509-1, hsa-mir-133a-2, hsa-mir-24-2, hsa-mir-1302-7, hsa-mir-516a-2, hsa-mir-181b-2, hsa-mir-19b-1, hsa-mir-514a-3, hsa-mir-16-1, hsa-mir-128-1, hsa-mir-125b-1, hsa-mir-509-3, hsa-mir-92a-1, hsa-mir-450a-2, hsa-mir-138-2, hsa-mir-101-1, hsa-mir-7-2, hsa-mir-19b-2, hsa-mir-103a-1, hsa-mir-1233-1, hsa-mir-135a-1,
hsa-mir-512-2, hsa-mir-3179-1, hsa-mir-521-1, hsa-mir-521-2, hsa-mir-519a-2, hsa-mir-550a-1, hsa-let-7a-3, hsa-mir-181a-2, hsa-let-7a-1, hsa-mir-7-1, hsa-mir-1285-1, hsa-mir-526a-2, hsa-mir-320b-2, hsa-mir-320c-1, hsa-let-7f-1, hsa-mir-320d-1, hsa-let-7f-2, hsa-mir-92a-2, hsa-mir-1302-5, hsa-mir-153-2, hsa-mir-516b-1, hsa-mir-181b-1, hsa-mir-376a-2, hsa-mir-26a-2, hsa-mir-1302-1,
hsa-mir-1302-6, hsa-mir-3130-2, hsa-mir-941-1, hsa-mir-29b-1, hsa-mir-515-2, hsa-mir-378d-1, hsa-mir-199a-1, hsa-mir-548a-3, hsa-mir-153-1, hsa-mir-378d-2, hsa-mir-3179-3, hsa-mir-129-1, hsa-mir-329-2, hsa-mir-1302-3, hsa-mir-9-1, hsa-mir-513a-2, hsa-mir-548d-1, hsa-mir-1302-4, hsa-mir-1302-8, hsa-mir-196a-2, hsa-mir-518a-2, hsa-mir-512-1, hsa-mir-1-1, hsa-mir-125b-2, hsa-mir-516b-2,
hsa-mir-101-2, hsa-mir-514a-1, hsa-mir-320d-2, hsa-mir-103b-2, hsa-mir-9-3, hsa-mir-513a-1, hsa-mir-124-2, hsa-mir-1285-2, hsa-mir-129-2, hsa-mir-550b-1, hsa-mir-103a-2, hsa-mir-515-1, hsa-mir-218-1, hsa-mir-376a-1, hsa-mir-16-2, hsa-let-7a-2, hsa-mir-329-1, hsa-mir-135a-2, hsa-mir-1-2, hsa-mir-3130-1, hsa-mir-105-2, hsa-mir-218-2, hsa-mir-26a-1, hsa-mir-30c-1, hsa-mir-9-2,
hsa-mir-1302-2, hsa-mir-450a-1, hsa-mir-30c-2, hsa-mir-103b-1, hsa-mir-24-1, hsa-mir-548d-2, hsa-mir-526a-1, hsa-mir-3179-2, hsa-mir-941-4, hsa-mir-1233-2, hsa-mir-550b-2, hsa-mir-320b-1, hsa-mir-194-1, hsa-mir-548a-1, hsa-mir-199a-2, hsa-mir-124-3, hsa-mir-105-1, hsa-mir-133a-1, hsa-mir-550a-3, hsa-mir-519a-1, hsa-mir-320c-2, hsa-mir-941-3, hsa-mir-128-2, hsa-mir-514a-2, hsa-mir-509-2,
hsa-mir-181a-1, hsa-mir-29b-2, hsa-mir-7-3, hsa-mir-516a-1, hsa-mir-138-1, hsa-mir-124-1, hsa-mir-518a-1

microRNA set: Colonic benign neoplasm
